Organism: Bos taurus
Source: Gene Ontology annotations
Aspect: biological process
Evidence codes: IEA electronic annotation; ISS sequence or structural similarity

Genes annotated directly (3):
- IGF1 (insulin like growth factor 1): involved in, IEA
- MYOD1 (myogenic differentiation 1): involved in, ISS PMID:17028574
- PPARD (peroxisome proliferator activated receptor delta): involved in, IEA

Further genes annotated to more specific terms (1):
- CAPN3 (calpain 3)

GO term: positive regulation of skeletal muscle tissue regeneration
Any process that activates or increase the rate of skeletal muscle regeneration.
Identifier: GO:0043415
Synonyms: up regulation of skeletal muscle regeneration; up-regulation of skeletal muscle regeneration; upregulation of skeletal muscle regeneration
Parent terms: is a regulation of skeletal muscle tissue regeneration; is a positive regulation of developmental growth
Regulates: positively regulates skeletal muscle tissue regeneration
Child terms with annotated genes: positive regulation of satellite cell activation involved in skeletal muscle regeneration (1)
